Organism: Homo sapiens
Source: Enrichr library PFOCR Pathways 2023
Set type: genes read from a pathway figure of a published paper
Resource: https://pfocr.wikipathways.org/

Genes (9):
- TLR2 (toll like receptor 2)
- STAT2 (signal transducer and activator of transcription 2)
- JAK1 (Janus kinase 1)
- SIRT1 (sirtuin 1)
- IFNAR2 (interferon alpha and beta receptor subunit 2)
- TYK2 (tyrosine kinase 2)
- STAT1 (signal transducer and activator of transcription 1)
- IFNAR1 (interferon alpha and beta receptor subunit 1)
- IRF9 (interferon regulatory factor 9)

Set: PMC7316886 F3
Study: PMC7316886
